transepithelial water transport
Macaca mulatta, Gene Ontology annotations

The directed movement of water (H2O) from one side of an epithelium to the other.

Identifier: GO:0035377
Parent terms: is a water transport; is a epithelial fluid transport
Aspect: biological process
Evidence codes: IEA electronic annotation; ISS sequence or structural similarity

Genes annotated directly (3):
- CFTR (CF transmembrane conductance regulator): involved in, IEA; ISS
- PKP1 (plakophilin 1): involved in, IEA
- SLC5A1 (solute carrier family 5 member 1): involved in, IEA
